Organism: Homo sapiens
Source: Enrichr library PheWeb 2019
Set type: genes mapped to variants associated with a trait
Resource: http://pheweb.sph.umich.edu/

Genes (19):
- LMTK3 (lemur tail kinase 3)
- C6orf118 (chromosome 6 open reading frame 118)
- QSER1 (glutamine and serine rich 1)
- CD47 (CD47 molecule)
- DLEU7 (deleted in lymphocytic leukemia 7)
- LSAMP (limbic system associated membrane protein)
- APBA3 (amyloid beta precursor protein binding family A member 3)
- CD84 (CD84 molecule)
- CXCL13 (C-X-C motif chemokine ligand 13)
- NAT2 (N-acetyltransferase 2)
- SGCG (sarcoglycan gamma)
- MMP7 (matrix metallopeptidase 7)
- RRM1 (ribonucleotide reductase catalytic subunit M1)
- GRK3 (G protein-coupled receptor kinase 3)
- CTPS2 (CTP synthase 2)
- KBTBD6 (kelch repeat and BTB domain containing 6)
- PNPLA7 (patatin like domain 7, lysophospholipase)
- DPP10 (dipeptidyl peptidase like 10)
- CCDC178 (coiled-coil domain containing 178)

Gene set: Ulceration of intestine
